Organism: Drosophila melanogaster
Source: Gene Ontology annotations
Aspect: molecular function
Evidence codes: IEA electronic annotation; ISS sequence or structural similarity

Genes annotated directly (3):
- FASN1 (Fatty acid synthase 1): enables, IEA; ISS
- FASN2 (Fatty acid synthase 2): enables, IEA; ISS
- FASN3 (Fatty acid synthase 3): enables, IEA; ISS

GO term: [acyl-carrier-protein] S-acetyltransferase activity
Catalysis of the reaction: acetyl-CoA + [acyl-carrier protein] = CoA + acetyl-[acyl-carrier protein].
Identifier: GO:0004313
Synonyms: [acyl-carrier protein] S-acetyltransferase activity; ACP S-acetyltransferase activity
Parent terms: is a S-acetyltransferase activity
